Organism: Xenopus tropicalis
Source: Gene Ontology annotations
Aspect: cellular component
Evidence codes: IBA biological aspect of ancestor; IEA electronic annotation

Genes annotated directly (4):
- trappc6b (trafficking protein particle complex subunit 6B): part of, IBA
- trappc6a (trafficking protein particle complex subunit 6A): part of, IBA
- trappc5 (trafficking protein particle complex subunit 5): part of, IEA
- trappc12 (trafficking protein particle complex subunit 12): part of, IBA

Genes annotated directly: part of, IEA; IBA (4):
trappc4 trappc1 trappc3l trappc3

Further genes annotated to more specific terms (4):
- trappc14 (trafficking protein particle complex subunit 14)
- trappc13 (trafficking protein particle complex subunit 13)
- trappc8 (trafficking protein particle complex subunit 8)
- trappc10 (trafficking protein particle complex subunit 10)

GO term: TRAPP complex
A large complex that acts as a tethering factor involved in transporting vesicles from the ER through the Golgi to the plasma membrane. A TRAPP (transport protein particle) complex has a core set of proteins which are joined by specific subunits depending on the cellular component where a given TRAPP complex is active.
Identifier: GO:0030008
Synonyms: transport protein particle; transport protein particle complex
Parent terms: is a vesicle tethering complex; is a intracellular protein-containing complex
Child terms with annotated genes: TRAPPI protein complex (1); TRAPPII protein complex (3); TRAPPIII protein complex (3)
